Factor: Ppara (peroxisome proliferator activated receptor alpha)
Species: Mus musculus
Database: ChIP-Atlas target genes
Method: ChIP-seq peaks within 1 kb of the transcription start site, averaged over public experiments; at most 1,000 genes are listed

Genes ranked by mean peak score (998):
Hsd17b4, Pla2g12a, Trmt13, Lgals3bp, Cdkn1a, Chrna2, Pex2, Acot12, Plin5, Ten1, Acox1, Cebpb, Ech1, Acadl, Mrap, Sspn, Fcna, Acadm, Suox, Slc6a12, Nudt12, Plbd1, Qtrt2, Ccdc191, Cbs,
Hic2, Slc25a20, Pdp2, Hectd2, Gatd1, Lzts2, Etfdh, 4930579G24Rik, Pdgfra, Arsg, Ces1d, Acaa2, Rxrg, Fitm2, C3, Rbms1, Hadh, Sgk2, Acsf2, Adcy10, Ilrun, Dlat, Uroc1, Pet117, Kat14,
Gstm4, Pgm1, Lonp2, Cycs, Rab43, Dbi, 3110009E18Rik, Mlycd, Rab9, Atxn2, Tmem171, Cluh, Sult2a8, Hmgcs2, Garin5a, Emc10, Tchhl1, Chchd2, Ptpa, Crat, Tlcd3b, Slc25a34, Eci2, Rmnd5a, Pym1,
Immt, Gstz1, Pcca, Hacl2, Tfpi2, Pex19, Ca14, Pdk4, Akr1b7, A1cf, Pik3r1, Acadvl, Hp, Lcat, Phf5a, Aco2, Clmn, A630076J17Rik, Aqp4, Acads, Oplah, Cyp2a22, Rps19, Fga, Gm20346,
Cyp27a1, Cyp4a31, Exoc6, Chic2, Klf10, Atat1, Coq8a, Zcchc7, Bri3, Ahcyl1, Nek7, Pus10, Shb, Foxp2, Nr1h3, Casp8, Il1rn, Abcb11, Abcg8, Abcg5, Pck1, Aox1, Stat5a, Chd1l, Ap1m1,
Asmt, Tpt1, Ppp2r2a, Zfp292, Iba57, Trak1, Fkbp11, Gpt, C2, Coq10b, Ttpa, Slc38a7, Acsl1, Bmp2k, Ormdl3, Dsc2, Dnajc11, Ugt3a2, Bhmt, Gapdh, Nr2c1, Fxyd1, Aass, Ly6g2, Dusp23,
Me1, Sardh, Ptp4a2, Lbp, Naaa, Bkgd, Klf11, Etfa, Urah, Abhd15, Pcnx4, Ccl9, Mogat1, Tyw5, Maip1, Cnn3, Tmcc3, Cyp2j5, Nfe2l2, Tmem147, Fbxw5, C8g, Cpn1, Cast, Tmem53,
Armh1, Slc2a2, Caprin1, Spns2, Tmt1b, Mtor, Cacul1, Utp3, Dram2, Cept1, Arl4a, Psap, Tecpr2, Cinp, Repin1, Ttc39c, Coq10a, Mgst1, Ndst1, St3gal2, Zfp672, Dglucy, Gstm7, Ephx2, Mup1,
Cgnl1, Pnpla3, Mup18, Gbp10, Map7d1, Cables2, Serpina3m, Gsk3a, Nipsnap1, Nrros, Nrg4, Ggnbp2, Tnk2, Lin52, Aldh6a1, Mup12, Dnajc19, Grb7, Slc25a47, Xrcc1, Zbp1, Pigm, Coq3, Adck2, Arhgap23,
Cyp2d22, Mkln1, Rilp, Rnase4, Ang, Abcd3, Tars1, 9430038I01Rik, Apoa5, Oxsm, Ngly1, Mup8, Sox6, Rdh7, Rarres2, Mup14, Ly6d, Mup22, Slc25a46, Zfp655, Hyal2, Mthfr, Clcn6, Ncoa2, Eif4ebp2,
Csrp3, Mybl1, Apon, Pex11g, Cfb, Rnf4, Polr2h, Clcn2, Decr1, Qdpr, Atxn1, Acot1, Exd1, Chp1, Frat1, Itm2b, Hbs1l, Akap1, Pbld1, S100a13, S100a1, Tmbim6, Edf1, Or9m1b, Ip6k2,
G6pc1, Zbtb37, Bbox1, Kyat3, Tymp, Mtch2, Grpel1, Eps15, Ccser2, Dlc1, Mief2, Nr1i3, Shld1, Scap, Rbm47, Kng1, Adh4, Vwa8, Hsdl2, Apof, Zfp36l2, Steap3, Bltp1, Tlr3, Tmem131l,
Gckr, Acox2, Kcnmb3, Pipox, Zfp423, Albfm1, Gck, Mt2, Nr0b2, Ca5a, Thoc6, Hcfc1r1, Serpine1, Rtn4rl1, Acot8, Zfp768, Idh3a, Crip2, Colgalt2, Rrp9, Parp3, Gnpda1, S1pr2, Pxmp4, Isoc2a,
Echdc3, Alad, Tie1, Ell2, Zswim3, Cyp3a59, Tmprss6, Aldh9a1, Rere, Mmp14, Rab5if, Scaf1, Arpin, Ptgr2, Mtap, Slc26a1, Mbl1, Lzts1, Mtmr4, Agps, Nrep, Osbpl9, Smoc1, Gm5165, Pex16,
Scarb2, Kng2, Cpsf4l, Mab21l2, Tmem106b, Gigyf2, Trappc10, Pan2, Ado, Ssbp3, Chrdl2, Nostrin, Creb3l3, Mical2, Nfe2, Gbp6, Ngef, Neu2, Elmod2, Acsm5, Slc22a7, Inf2, Tmem143, Syngr4, Trpm1,
Map2k6, Klhdc8a, Il11ra1, Ugt3a1, Eci1, Mttp, Zfand2b, Tmco4, Mal2, Pnrc1, Etnppl, Ca8, Mup19, Zfand5, Xylb, Gns, Sh3pxd2a, Prlr, Zfp972, Atxn7l1, Errfi1, Ppp1r15b, Apoa2, D630039A03Rik, Ankrd40cl,
Snip1, Fabp1, Tmem245, Hspe1, Hspd1, Crls1, Ndufc2, Rcbtb1, Traf3ip2, Plin4, Prkag2, Nnmt, Hsd17b2, Mief1, Cmbl, Tgif1, Egr1, Tbcel, Echs1, Odad4, Agmo, Gatd3a, Nqo2, Chchd3, Ppip5k2,
Gin1, Rbm15, Cdc14b, Spp2, Acy3, Gmfb, Abcf1, Cox20, Asgr1, Nadk, Lrrc28, Oasl1, Sec24c, Kynu, Cep120, Haao, Mgmt, Cnot8, Ddc, Idh1, Palld, Pcx, Wnt5b, Wdfy2, Apoc2l,
Apoc4, Krt8, Pparg, Sec16b, Wdr7, Gstt2, Ppdpf, Ece1, Fbp2, Pla2g6, Ccnl2, Mars1, Arrdc2, Hagh, Fahd1, Agt, Pemt, A930018P22Rik, Uqcc6, Csad, Etv3, Wfdc21, Slc22a4, Sdsl, Nr6a1,
Slc1a4, Calu, Ebpl, Eepd1, Selenop, Dedd, Yipf4, Tlcd2, Upb1, Golt1a, Igfals, Acnat2, Eif4ebp1, Txndc12, Btf3l4, Slc35a5, Atg3, Entpd5, Inhbe, Proc, Lipc, Rsbn1, Fam169b, Ahsg, Rnase10,
Zfp706, Slc39a1, Zfhx2, Phyh, Arid1a, Pafah2, Slc2a9, 1700102P08Rik, Rwdd3, Irs2, Slc16a7, Fah, Amy1, Orm2, F2, Itih2, Zfp637, Dcun1d4, Asgr2, Tedc2, Foxp1, Rnf125, Amacr, Fbp1, Inmt,
Helb, Unc119, Naa60, Acot3, Hes6, Mrpl4, Mup10, Epg5, Gabpa, Atp5pf, Hacl1, Btd, Pdhb, Rbck1, Ndrg2, As3mt, Osbpl1a, Cdk14, Azin1, Cyth1, Cln8, Cyp7a1, Mup2, Usp6nl, Amt,
Dusp10, Dph5, 1700056E22Rik, Oxa1l, Arhgef19, Zfp354b, Rnf152, Fam222a, Prpsap2, Smpdl3a, Upp2, Nr2c2, Proz, Dnmt3a, Got1, Yap1, Dynlrb1, Slc16a5, Tmed5, Ccdc18, Isoc2b, Atp6v0a2, Tmem135, Mcur1, Tmem140,
Zfr, Cyp3a25, Whamm, Sqor, Cyp4v3, Bpnt2, Ubap1, Camk2n1, Psmd6, Sec24a, Sorbs3, Atg10, Gpcpd1, Klhl33, Osbpl8, Otulin, Fam50b, Ttc7b, Cdcp1, Ifnar2, Srebf1, Hpn, Pglyrp2, Tert, Fam47e,
Stk11, Crem, Dusp22, Adgra3, Atp2c2, Acaa1a, Them7, Zfp874b, Pla2g12b, Mup13, Tmem120a, Ubr5, Mocos, Phospho2, Cfap210, Mup20, Tmem98, Gsap, Fbxo30, Dyrk1b, Por, Faah, Shc1, Cks1b, Sft2d2,
Arl2, Ces2e, Pdzk1, Cd160, Eno1, Calr3, Klhdc7a, Cblb, Ubqln1, Zfyve21, Xrcc3, Trmt9b, Mup15, Mtarc1, Gabarapl1, Rom1, Eml3, Dcaf5, Apoc3, Tsc22d3, Letmd1, Ankrd6, Spc25, Alkbh7, Rdh16,
Entpd8, Mlf2, Nos1ap, Nfkbia, Eif6, Cisd3, Slc30a1, Abcb7, Rnft1, Arhgef11, Clock, Ghr, Rdh9, Ppp1r3b, Mlst8, Lifr, Gys2, Baz1b, Sult1a1, Sec24d, Psen2, Stt3b, Agxt, Trim7, Tti1,
Rprd1b, Pnrc2, Lrp1, Fyb2, Gata4, Eif3d, Treh, Slc10a1, Otc, Retreg1, Canx, Slc35d1, Proser2, Atxn10, Cyp4a10, Mup17, Stom, Ebf2, Pcyt2, Dyrk2, Ankrd40, Lnpep, Cpped1, Daam1, Gpd2,
Mup11, Lactb2, Fgfrl1, Ifitm2, Irgm2, Cpt1b, Serpina11, Sfxn2, Cers2, Arl3, 2010003K11Rik, Leap2, Mpzl2, C9orf72, Zfp1, Aqp8, Pgpep1, Ocln, Tubb2a, Rara, Nr2f6, Pam16, Smpd2, Ppil6, Glyctk,
Ablim1, Aadat, Sema4g, Acap2, Elane, Galnt9, Akt2, Mif4gd, Cyp4f15, Tmem254, Cep170b, Aifm2, Szt2, Med8, Acsf3, Zkscan4, Lmbr1, Arhgef7, Gask1a, Ctsb, Ficd, Cdh4, Rabgef1, Il4ra, Rap1a,
Elovl6, Pyroxd2, Slc49a4, Mob1a, Ca3, Slc22a1, Mob3a, Izumo4, Apobec1, Zfp976, Tada1, 2900026A02Rik, Wdr82, Hjurp, A730008H23Rik, Cox18, Mcrip2, Slc67a1, Cfh, Rnf13, Naaladl2, Polg, H2-K1, Nfkbiz, F7,
Chchd2l2, Acot4, Pigo, Gfod1, Plekha6, Acmsd, Ces2c, Atp10d, Cyp2d40, Stk38, Zscan12, Pgghg, Rpl15, Nkiras1, Atp7b, Alg11, Srsf4, Sf3b6, Zfp775, Mnt, Cpn2, Cyp17a1, Osbpl5, Rchy1, Fam222b,
Apob, Hal, Rnf6, Gbp11, F10, Nelfcd, Hectd1, Aptx, Dcxr, Prdx6, Macroh2a1, Plekhg6, Tatdn2, Dkk4, Fas, Rmnd1, Dcph1, Fam114a1, Rorc, Tspan10, Mmp11, Chchd10, Rnd1, Ttc32, Aspdh,
Magi3, Tdrd3, Slc37a1, Tmem37, Nags, Mme, Cyp2a12, Slc17a2, Serhl, Zc3h12d, Zfp326, Urad, Zfand4, Dhps, Syne3, Arl6ip1, Bhlhe40, Zc3h12c, Timd2, Tor1aip2, Tor1aip1, Mlxipl, Rtf2, H2-Q10, Cenpv,
1600014C10Rik, Cdkl1, Uck1, Gcnt2, Chdh, Mup9, Fam13a, Dhrs4, Arap1, Cyp3a57, Fbxo22, F9, Slc47a1, Tnpo3, Sfr1, Il13ra1, Adprh, Srms, Fndc11, Pctp, Bcar3, Lrp6, Calm1, Nrp1, Msh5,
Atg2a, Slc6a13, Sec22c, Hs6st1, Rnf111, Zfp689, Hjv, Lims2, Mgat1, Tmc1, Dhx35, Gnai2, Vps13d, Mup6, Prr14, St6gal1, Rnf214, Pcsk7, Serp1, Eif2a, Brwd1, Ehmt1, Cth, Slc35b4, Pisd,
Crebrf, Dhdh, Snx10, Rnf220, Apoc2, Klf15, Prkce, Setd4, Wdsub1, Hsd17b13, Epha1, Dppa3, Calcoco1, Bcl2l13, Wapl, Inca1, Tomm70a, Tmem192, Nfe2l1, Plekha8, Naa30, Utp18, Mbtd1, Rmdn2, Gadd45a,
Zbtb44, Usp15, A530016L24Rik, Cyfip2, Zc3h14, Dtnbp1, Il7, Acbd3, Akap7, Hgd, Zfp703, Plg, Eef2, Atp8b1, Slc35g1, Gaa, Gprin3, Snai3, Slc23a1, Mtfp1, Trib1, Prdx3, Atf6, Fam53b, Mxd1,
Usp40, Usp2, Rb1cc1, Sult2a1, Fgd4, Snrk, Pelo, Necab1, Ctsf, Colec12, Unc45a, Amotl2, Cat, Gcsh, Mrpl55, Taf15, Dnm3, 2610528J11Rik, Sgsm2, Slco4a1, Cish, Suds3, Sp4, Grk3, Edc3,
Fkbp14, Zscan26, Hmgb1, Ubr4, Serpina7, 4930513O06Rik, Jade1, Maff, Phaf1, Sult2a2, Mat1a, Def8, Mapk14, Simc1, Klk1b4, C4b, Zc3h8, Zfp395, Sel1l, Map3k21, Tle5, Meig1, Pim1
